# LMTK3 (lemur tail kinase 3)

Organism: Homo sapiens
Source: ChIP-Atlas target genes
Method: ChIP-seq peaks within 1 kb of the transcription start site, averaged over public experiments; at most 1,000 genes are listed

Genes ranked by mean peak score (307):
RBM42, GPAM, CWC25, TRMT44, ACOX3, PHF7, BAP1, OXNAD1, DPH3, TRMT61B, SPTLC1, MRM3, GLOD4, AASDH, TMEM208, FBXL9P, TRIAP1, CCDC86, ATXN1L, MRPL55, FANCD2, RLF, MED9, RPS6KB2, SLC35E1,
TBL3, CMTR1, RPL6, PTPN11, FAM149B1, ECD, MAPKAPK5, NUP214, NUP153, MRPL2, KLC4, POLR3F, DZANK1, ADPGK, GTF2H3, EIF2B1, SSNA1, ANAPC2, MTHFSD, SSU72, C1D, LANCL2, TSN, NPHP1, MAGOHB,
SRRD, HPS4, CCDC59, COMMD1, CCT4, SUPV3L1, ZNF614, MRPL4, TFPT, PRPF31, SLC35F5, LMBR1, NDUFA10, CENPW, CHLSN, RMDN3, PINX1, CWF19L1, RNF166, CTU2, WDR4, ZNF721, PIGG, AOPEP, SPHK2,
RPL18, CLPTM1L, SRSF11, LRRC40, RNF139, NOC4L, DDX51, AP2B1, PRKRIP1, PWP1, PFAS, ZFAND2A, WIZ, NOP9, DHRS1, ORMDL3, ADAR, OAZ3, MRPL9, EFTUD2, DNAAF19, PPP2R3B, SENP5, POMZP3, MED20,
BYSL, WDR74, CFAP410, ZNG1E, RRP1B, HSF2BP, SPACA9, AK8, PPIL4, DYNLT2, ERMARD, ZNG1C, ZNG1F, DNAJB12, NDC80, METTL4, SECISBP2, ZNF576, IRGQ, SLC35B1, DUS2, DDX28, IPO11, THUMPD1, RTEL1,
THOC1, GNAS, FBXW7, DRC8, RAD18, WFDC3, DUS4L-BCAP29, DUS4L, DNTTIP1, COG5, PELP1, RRM1, GTPBP10, COPS8, MAP3K7, CCDC124, GAN, PABIR1, MIA3, KPTN, PROSER1, NHLRC3, TUBGCP6, WDR75, DHX40,
MED6, TRUB1, MFN2, NCBP2AS2, NCBP2, MECR, TRMT5, SLC38A6, NDUFB6, NOL10, NOLC1, PPP4R3A, RRP1, CYP46A1, NRAS, ZNF26, STEEP1, MORF4L1, UBE4A, NFX1, CHMP1B, UQCC4, CENPBD1P, ZNF268, SETD3,
CCNK, SF3B5, CCNA2, ATRIP, BRMS1, BCL2L2-PABPN1, BCL2L2, DNAJC30, BUD23, NAT10, ICE1, WDR53, TMEM237, FBXO45, SPRYD4, WASHC5, NSMCE2, ZC3H18, USP8, RNPS1, ACAD9, BDP1, COQ7, ZNF217, ZNF367,
FASTKD4, RCE1, RANBP6, RECQL4, LRRC14, NUP155, QTRT2, KIF15, KIAA1143, CCDC191, CYP4F11, VCPKMT, USP14, NAA40, RABL3, GTF2E1, DDX19A, CACTIN, RNASEH1, VPS37A, MAGOH, CNOT7, TAF11, BRIP1, ATG5,
TUBD1, RPS6KB1, NUFIP1, GPALPP1, NDUFV1, TANC2, SLC71A3P, OTUD6B, AP5S1, SKIC8, KLHDC4, SDE2, HDAC6, USP32, GTF3C4, DDX31, TRIM37, RANBP2, RTF2, RPL9, PSMB2, LIAS, IDH3B, OSBPL8, TSLIG2,
CYP24A1, ATG7, ABCF2, TTLL5, ERG28, XPNPEP3, ST13, LDAH, HAUS5, PSMD6, FBXW2, TPTE, PPM1D, NCOA3, DENND2C, QTGAL, RNF141, POLR1F, ZNG1B, POLR2K, BCAS4, ZC3H3, ZDHHC3, EXOSC7, NOTCH2NLC,
FANK1, PARD6B, ARHGAP39, HIPK1, BCAS3, TPR, ODR4, ANKRD17, RNFT1, MTRNR2L2, LAMTOR5, PPM1E, CADPS, ZFPM2, PFDN4, PGM2L1, ANKRD18B, TBC1D31, PRICKLE2, NACA2, COX7A2L, RIPOR3, APPBP2, PRKAB2, CHD1L,
GOLGA6C, THOC7, ATXN7, RUNX1T1, VPS13B, PRMT6, MARCHF11
